# PMC10246827-pone.0286422.s004.xlsx-Sheet1-Supplementary Table 4 The 33 Transcriptional Factors That Can Be Pulled Down By LINC00665 18Aa In U2OS Cells

Organism: Homo sapiens
Source: Enrichr library Rummagene signatures
Set type: gene sets mined from supplementary tables of open-access papers
Resource: https://rummagene.com/

Labelled down (32):
TEAD1, CREB1, RELA, MBD2, GTF2IRD1, PBX3, NKRF, ARID1B, CNBP, RXRB, KLF5, PREB, ZNF629, THYN1, SMARCE1, SP3, NFX1, ZNF219, SMARCC2, CARHSP1, NFKB2, ZNF787, ZNF326, ADNP, ZNF24,
WIZ, PBX1, NCOR1, TFAP2B, JUNB, ARID1A, ZNFX1

Study: PMC10246827
